Fructose and mannose metabolism
Homo sapiens, miEAA, miRPathDB KEGG mature

microRNAs (3):
hsa-miR-125a-5p hsa-miR-548ax hsa-miR-3622a-5p
